Lung-basophil
Homo sapiens, Harmonizome dataset Tabula Sapiens Gene-Cell Associations

basophil from lung associated with CL_0000767 (Tabula Sapiens)

Set type: cell type
Association: gene-cell type associations by differential expression of gene across cell types
Measurement: gene expression by RNA-seq

Genes (100):
SLC18A2 HPGDS TPSAB1 SIGLEC6 KIT VWA5A ERVFRD-1 GCSAML LTC4S SLC8A3 TPSD1 ENTHD1 NTRK1 CDK15 TDRD3 SVOPL CTSG PIK3R6 OR14L1 PTGS1 TMEM44 TMEM233 CATSPER1 CMA1 GRAP2
ASIC4 ARHGEF6 AKAP5 CALB2 NFE2L3 FCER1A ADCYAP1 OR6N1 RAB44 NELL1 MATK GATA2 HS6ST1 SLC45A3 RAB37 ATP6V0A2 ARHGAP18 BEGAIN SLC24A3 ALOX5AP TRPV2 RAB27B CHIT1 FBP1 MCEMP1
RGS10 GALC BIRC7 BTK TPSG1 CHRNE MAOB CTNNBL1 JPH4 TLDC2 ALOX5 ACOT7 P2RX1 KLRG1 TTI1 TESPA1 IL33R RENBP INHBA GPR65 CXCL16 PLIN2 UBA7 GMPR SMYD3
SOCS1 DCSTAMP ZNF445 PDCD1LG2 CD274 MIIP UNC13D LYL1 MRGPRX2 RYR1 SAMSN1 RAC2 NTM BMP2K ADRB2 ACSL4 FCER1G GNPTAB LAX1 EMID1 TAL1 ZNRF1 RFESD NDST2 LEO1
